# kdm4c

Organism: Homo sapiens
Source: Harmonizome dataset GeneRIF Biological Term Annotations
Set type: biological term
Association: gene-biological term associations from literature-supported statements describing functions of genes
Measurement: association by literature curation

lysine (K)-specific demethylase 4C. This gene is a member of the Jumonji domain 2 (JMJD2) family. The encoded protein is a trimethylation-specific demethylase, and converts specific trimethylated histone residues to the dimethylated form. This enzymatic action regulates gene expression and chromosome segregation. Chromosomal aberrations and changes in expression of this gene may be found in tumor cells. Alternative splicing results in multiple transcript variants. [provided by RefSeq, Jan 2015] (NCBI Entrez Gene Database, 23081)

Genes (2):
KDM6A, KDM4C
